# retinol O-fatty-acyltransferase activity

Organism: Canis lupus familiaris
Source: Gene Ontology annotations
Aspect: molecular function
Evidence codes: IBA biological aspect of ancestor; IEA electronic annotation

Catalysis of the reaction: acyl-CoA + retinol = CoA + retinyl ester.

Genes annotated directly (3):
- AWAT2 (acyl-CoA wax alcohol acyltransferase 2): enables, IBA; IEA
- DGAT1 (diacylglycerol O-acyltransferase 1): enables, IEA
- DGAT2 (diacylglycerol O-acyltransferase 2): enables, IEA

Identifier: GO:0050252
Parent terms: is a acyltransferase activity, transferring groups other than amino-acyl groups
